Agps
Mus musculus, miEAA, miRTarBase mature

microRNAs (3):
- mmu-miR-181a-5p
- mmu-miR-425-5p
- mmu-miR-582-3p
